Gene list: NMNAT1
Species: Homo sapiens
Database: Harmonizome dataset Pathway Commons Protein-Protein Interactions
Description: nicotinamide nucleotide adenylyltransferase 1. This gene encodes an enzyme which catalyzes a key step in the biosynthesis of nicotinamide adenine dinucleotide (NAD). The encoded enzyme is one of several nicotinamide nucleotide adenylyltransferases, and is specifically localized to the cell nucleus. Activity of this protein leads to the activation of a nuclear deacetylase that functions in the protection of damaged neurons. Mutations in this gene have been associated with Leber congenital amaurosis 9. Alternative splicing results in multiple transcript variants. Pseudogenes of this gene are located on chromosomes 1, 3, 4, 14, and 15. [provided by RefSeq, Jul 2014] (NCBI Entrez Gene Database, 64802)
Link: http://www.ncbi.nlm.nih.gov/gene/64802
Set type: interacting protein
Association: protein-protein associations from low-throughput or high-throughput protein-protein interaction data
Measurement: association by data aggregation

Genes (11):
TDO2, NTRK2, SIRT1, SIK1, PARP1, PRKCA, APP, FLOT2, UBC, MSX1, NEK3
